# INSR (insulin receptor)

Organism: Homo sapiens
Source: KEA3, BioGRID 2021 library
Content: binding partners from BioGRID

Interacting proteins (98):
- ACP1 (acid phosphatase 1)
- AHSG (alpha 2-HS glycoprotein)
- ARRB2 (arrestin beta 2)
- ATIC (5-aminoimidazole-4-carboxamide ribonucleotide formyltransferase/IMP cyclohydrolase)
- CAV1 (caveolin 1)
- CCDC88A (coiled-coil and HOOK domain protein 88A)
- CLEC3A (C-type lectin domain family 3 member A)
- CSK (C-terminal Src kinase)
- DNASE1L2 (deoxyribonuclease 1 like 2)
- DOK1 (docking protein 1)
- DUSP18 (dual specificity phosphatase 18)
- DUSP19 (dual specificity phosphatase 19)
- ENPP1 (ectonucleotide pyrophosphatase/phosphodiesterase 1)
- ERBB2 (erb-b2 receptor tyrosine kinase 2)
- FRS2 (fibroblast growth factor receptor substrate 2)
- GRB10 (growth factor receptor bound protein 10)
- GRB14 (growth factor receptor bound protein 14)
- GRB2 (growth factor receptor bound protein 2)
- GRB7 (growth factor receptor bound protein 7)
- HACD3 (3-hydroxyacyl-CoA dehydratase 3)
- HGS (hepatocyte growth factor-regulated tyrosine kinase substrate)
- HNRNPL (heterogeneous nuclear ribonucleoprotein L)
- HRAS (HRas proto-oncogene, GTPase)
- IGF1R (insulin like growth factor 1 receptor)
- INPPL1 (inositol polyphosphate phosphatase like 1)
- INSL5 (insulin like 5)
- INSR (insulin receptor)
- INSRR (insulin receptor related receptor)
- IRF7 (interferon regulatory factor 7)
- IRS1 (insulin receptor substrate 1)
- IRS2 (insulin receptor substrate 2)
- JAK1 (Janus kinase 1)
- JAK2 (Janus kinase 2)
- KHDRBS1 (KH RNA binding domain containing, signal transduction associated 1)
- KIF5A (kinesin family member 5A)
- KRAS (KRas proto-oncogene, GTPase)
- KRT31 (keratin 31)
- MAD2L1 (mitotic arrest deficient 2 like 1)
- MAPK1 (mitogen-activated protein kinase 1)
- MAPK3 (mitogen-activated protein kinase 3)
- MARCHF1 (membrane associated ring-CH-type finger 1)
- MOK (MOK protein kinase)
- MPZL2 (myelin protein zero like 2)
- NRAS (NRAS proto-oncogene, GTPase)
- NTRK1 (neurotrophic receptor tyrosine kinase 1)
- PIK3R1 (phosphoinositide-3-kinase regulatory subunit 1)
- PLCG1 (phospholipase C gamma 1)
- PON2 (paraoxonase 2)
- PPM1A (protein phosphatase, Mg2+/Mn2+ dependent 1A)
- PPM1F (protein phosphatase, Mg2+/Mn2+ dependent 1F)
- PRKAA1 (protein kinase AMP-activated catalytic subunit alpha 1)
- PRKAA2 (protein kinase AMP-activated catalytic subunit alpha 2)
- PRKCD (protein kinase C delta)
- PTPN1 (protein tyrosine phosphatase non-receptor type 1)
- PTPN11 (protein tyrosine phosphatase non-receptor type 11)
- PTPN6 (protein tyrosine phosphatase non-receptor type 6)
- PTPRK (protein tyrosine phosphatase receptor type K)
- PTPRR (protein tyrosine phosphatase receptor type R)
- RACK1 (receptor for activated C kinase 1)
- RASA1 (RAS p21 protein activator 1)
- RIN1 (Ras and Rab interactor 1)
- RNF41 (ring finger protein 41)
- SCGB1D1 (secretoglobin family 1D member 1)
- SH2B1 (SH2B adaptor protein 1)
- SH2B2 (SH2B adaptor protein 2)
- SHC1 (SHC adaptor protein 1)
- SMAD2 (SMAD family member 2)
- SNX1 (sorting nexin 1)
- SNX17 (sorting nexin 17)
- SNX2 (sorting nexin 2)
- SNX27 (sorting nexin 27)
- SNX4 (sorting nexin 4)
- SNX6 (sorting nexin 6)
- SOCS1 (suppressor of cytokine signaling 1)
- SOCS3 (suppressor of cytokine signaling 3)
- SOCS6 (suppressor of cytokine signaling 6)
- SORBS1 (sorbin and SH3 domain containing 1)
- SQSTM1 (sequestosome 1)
- SSH1 (slingshot protein phosphatase 1)
- STAT5A (signal transducer and activator of transcription 5A)
- STAT5B (signal transducer and activator of transcription 5B)
- STUB1 (STIP1 homology and U-box containing protein 1)
- STYX (serine/threonine/tyrosine interacting protein)
- SYNCRIP (synaptotagmin binding cytoplasmic RNA interacting protein)
- TAFA3 (TAFA chemokine like family member 3)
- TAFA4 (TAFA chemokine like family member 4)
- TEAD1 (TEA domain transcription factor 1)
- TMEM17 (transmembrane protein 17)
- TRIM25 (tripartite motif containing 25)
- TRIM72 (tripartite motif containing 72)
- UBQLN1 (ubiquilin 1)
- UBQLN2 (ubiquilin 2)
- UNC5CL (unc-5 family C-terminal like)
- VAV1 (vav guanine nucleotide exchange factor 1)
- VAV3 (vav guanine nucleotide exchange factor 3)
- VIRMA (vir like m6A methyltransferase associated)
- ZDHHC18 (zDHHC palmitoyltransferase 18)
- ZDHHC23 (zDHHC palmitoyltransferase 23)
